Curated Gene Ontology annotations of one organism
Evidence codes: ISS sequence or structural similarity

smoothened signaling pathway (biological process, GO:0007224)
- dhh (Desert hedgehog protein): involved in, ISS

extracellular region (cellular component, GO:0005576)
- dhh: is active in, ISS

morphogen activity (molecular function, GO:0016015)
- dhh: enables, ISS

Organism: Puntigrus tetrazona
